Disease: otospondylomegaepiphyseal dysplasia, autosomal recessive
Species: Homo sapiens
Database: Rat Genome Database disease ontology annotations
Description: An osteochondrodysplasia that results from mutations autosomal recessive inheritance of mutations in the COL11A2 gene which results in enlargement of the located in epiphysis in located in hand and located in foot, distinct facial features, platyspondyly and hearing loss.
Identifier: DOID:0080026
Synonyms: chondrodystrophy with sensorineural deafness; Insley-Astley syndrome; mega-epiphyseal dwarfism; megaepiphyseal dwarfism; Nance Insley syndrome; Nance-Sweeney chondrodysplasia
Parent terms: is a autosomal recessive disease; is a sensorineural hearing loss; is a osteochondrodysplasia; is a Dwarfism
Evidence codes: EXP inferred from experiment; IAGP association of genotype and phenotype; ISS sequence or structural similarity

Genes annotated directly (2):
- COL2A1 (collagen type II alpha 1 chain): EXP from CTD PMID:16189708; IAGP from ClinVar PMID:25741868
- COL11A2 (collagen type XI alpha 2 chain): EXP from CTD PMID:16637051; IAGP from ClinVar; IAGP from OMIM; 10 more
